GO term: arachidonate epoxygenase activity
Species: Mus musculus
Database: Gene Ontology annotations
Description: Catalysis of an NADPH- and oxygen-dependent reaction that converts arachidonic acid to a cis-epoxyeicosatrienoic acid.
Identifier: GO:0008392
Synonyms: arachidonic acid epoxygenase activity
Parent terms: is a arachidonate monooxygenase activity
Child terms with annotated genes: arachidonate 14,15-epoxygenase activity (18); arachidonate 11,12-epoxygenase activity (17); arachidonate 5,6-epoxygenase activity (8); arachidonate 8,9-epoxygenase activity (3)
Aspect: molecular function
Evidence codes: IBA biological aspect of ancestor; IDA direct assay; IMP mutant phenotype; ISO sequence orthology

Genes annotated directly (5):
- Cyp2c54 (cytochrome P450, family 2, subfamily c, polypeptide 54): enables, IDA PMID:15102943; ISO
- Cyp2c55 (cytochrome P450, family 2, subfamily c, polypeptide 55): enables, IDA PMID:15102943
- Cyp2j6 (cytochrome P450, family 2, subfamily j, polypeptide 6): enables, IMP PMID:15256482; ISO
- Cyp2c50 (cytochrome P450, family 2, subfamily c, polypeptide 50): enables, IDA PMID:15102943; ISO
- Cyp2b19 (cytochrome P450, family 2, subfamily b, polypeptide 19): enables, IBA; ISO

Genes annotated directly: enables, ISO (29):
- Cyp2c23 (cytochrome P450, family 2, subfamily c, polypeptide 23)
- Cyp2c29 (cytochrome P450, family 2, subfamily c, polypeptide 29)
- Cyp2c37 (cytochrome P450, family 2. subfamily c, polypeptide 37)
- Cyp2c38 (cytochrome P450, family 2, subfamily c, polypeptide 38)
- Cyp2c39 (cytochrome P450, family 2, subfamily c, polypeptide 39)
- Cyp2c40 (cytochrome P450, family 2, subfamily c, polypeptide 40)
- Cyp2c65 (cytochrome P450, family 2, subfamily c, polypeptide 65)
- Cyp2c66 (cytochrome P450, family 2, subfamily c, polypeptide 66)
- Cyp2c67 (cytochrome P450, family 2, subfamily c, polypeptide 67)
- Cyp2c68 (cytochrome P450, family 2, subfamily c, polypeptide 68)
- Cyp2c69 (cytochrome P450, family 2, subfamily c, polypeptide 69)
- Cyp2j11 (cytochrome P450, family 2, subfamily j, polypeptide 11)
- Cyp2j12 (cytochrome P450, family 2, subfamily j, polypeptide 12)
- Cyp2j13 (cytochrome P450, family 2, subfamily j, polypeptide 13)
- Cyp2j5 (cytochrome P450, family 2, subfamily j, polypeptide 5)
- Cyp2j7 (cytochrome P450, family 2, subfamily j, polypeptide 7)
- Cyp2j8 (cytochrome P450, family 2, subfamily j, polypeptide 8)
- Cyp2j9 (cytochrome P450, family 2, subfamily j, polypeptide 9)
- Cyp4a10 (cytochrome P450, family 4, subfamily a, polypeptide 10)
- Cyp4a12a (cytochrome P450, family 4, subfamily a, polypeptide 12a)
- Cyp4a12b (cytochrome P450, family 4, subfamily a, polypeptide 12B)
- Cyp4a14 (cytochrome P450, family 4, subfamily a, polypeptide 14)
- Cyp4a29 (cytochrome P450, family 4, subfamily a, polypeptide 29)
- Cyp4a30b (cytochrome P450, family 4, subfamily a, polypeptide 30b)
- Cyp4a31 (cytochrome P450, family 4, subfamily a, polypeptide 31)
- Cyp4a32 (cytochrome P450, family 4, subfamily a, polypeptide 32)
- Cyp4f14 (cytochrome P450, family 4, subfamily f, polypeptide 14)
- Cyp4f15 (cytochrome P450, family 4, subfamily f, polypeptide 15)
- Cyp4f40 (cytochrome P450, family 4, subfamily f, polypeptide 40)

Genes annotated directly: enables, IBA (10):
Cyp2a5 Cyp2a4 Cyp2b10 Cyp2f2 Cyp2a12 Cyp2s1 Cyp2t4 Cyp2b9 Cyp2b23 Cyp2e1

Further genes annotated to more specific terms (3):
- Cyp1a1 (cytochrome P450, family 1, subfamily a, polypeptide 1)
- Cyp1a2 (cytochrome P450, family 1, subfamily a, polypeptide 2)
- Cyp1b1 (cytochrome P450, family 1, subfamily b, polypeptide 1)
